nuclear pore organization
Saccharomyces cerevisiae S288C, Gene Ontology annotations

A process that is carried out at the cellular level which results in the assembly, arrangement of constituent parts, or disassembly of the nuclear pore.

Identifier: GO:0006999
Synonyms: nuclear pore organisation
Parent terms: is a nucleus organization; is a protein-containing complex organization
Child terms with annotated genes: nuclear pore complex assembly (8)
Aspect: biological process
Evidence codes: IBA biological aspect of ancestor; IEA electronic annotation; IGI genetic interaction; IMP mutant phenotype

Genes annotated directly (13):
- ASM4 (FG-nucleoporin ASM4): involved in, IGI with POM34 PMID:19414609; IGI with POM152 PMID:19414609; IGI with NUP53 PMID:19414609; IBA; 1 more
- LNP1 (Lnp1p): involved in, IGI with RTN1 PMID:26041935
- NDC1 (Ndc1p): involved in, IGI with NIC96 PMID:15075274; IMP PMID:15075274; IGI with POM152 PMID:16682526; IMP PMID:16682526; 1 more
- NIC96 (linker nucleoporin NIC96): involved in, IMP PMID:11121302; IMP PMID:8682854
- NUP116 (FG-nucleoporin NUP116): involved in, IMP PMID:9463388
- NUP188 (Nup188p): involved in, IGI with POM152 PMID:8682855; IMP PMID:8682855
- NUP192 (Nup192p): involved in, IMP PMID:10428845; IMP PMID:11121302; IBA
- NUP53 (FG-nucleoporin NUP53): involved in, IGI with ASM4 PMID:19414609; IGI with POM34 PMID:19414609; IGI with POM152 PMID:19414609; IBA; 1 more
- NUP57 (FG-nucleoporin NUP57): involved in, IMP PMID:14960378; IMP PMID:9725905; IBA
- POM152 (Pom152p): involved in, IGI with ASM4 PMID:19414609; IGI with POM34 PMID:19414609; IGI with NUP53 PMID:19414609; IBA
- POM33 (nucleoporin POM33): involved in, IMP PMID:20498018
- POM34 (Pom34p): involved in, IGI with ASM4 PMID:19414609; IGI with POM152 PMID:19414609; IGI with NUP53 PMID:19414609
- SNL1 (Snl1p): involved in, IGI with NUP116 PMID:9450961

Further genes annotated to more specific terms (8):
KAP95 CHM7 NUP157 YOP1 NUP170 DYN2 APQ12 RTN1
